Organism: Homo sapiens
Source: Harmonizome dataset COSMIC Cell Line Gene CNV Profiles
Set type: cell line
Association: gene-cell line associations by copy number variation of gene across cell lines
Measurement: copy number variation by microarray

High copy number (39):
- KCTD21 (potassium channel tetramerization domain containing 21)
- ALG8 (ALG8 alpha-1,3-glucosyltransferase)
- KCTD14 (potassium channel tetramerization domain containing 14)
- NDUFC2-KCTD14 (NDUFC2-KCTD14 readthrough)
- USP35 (ubiquitin specific peptidase 35)
- NDUFC2 (NADH:ubiquinone oxidoreductase subunit C2)
- THRSP (thyroid hormone responsive)
- AAMDC (adipogenesis associated Mth938 domain containing)
- GAB2 (GRB2 associated binding protein 2)
- CLNS1A (chloride nucleotide-sensitive channel 1A)
- RSF1 (remodeling and spacing factor 1)
- AQP11 (aquaporin 11)
- KRTAP5-7 (keratin associated protein 5-7)
- KRTAP5-8 (keratin associated protein 5-8)
- KRTAP5-9 (keratin associated protein 5-9)
- KRTAP5-10 (keratin associated protein 5-10)
- NADSYN1 (NAD synthetase 1)
- FLJ42102
- DHCR7 (7-dehydrocholesterol reductase)
- SHANK2-AS3 (SHANK2 antisense RNA 3)
- MIR3664 (microRNA 3664)
- NNT (nicotinamide nucleotide transhydrogenase)
- MIR548K (microRNA 548k)
- FADD (Fas associated via death domain)
- PPFIA1 (PPFI scaffold protein A1)
- FGF3 (fibroblast growth factor 3)
- CTTN (cortactin)
- ANO1 (anoctamin 1)
- LOC340107
- FGF4 (fibroblast growth factor 4)
- CCND1 (cyclin D1)
- FGF19 (fibroblast growth factor 19)
- LTO1 (LTO1 maturation factor of ABCE1)
- INTS4 (integrator complex subunit 4)
- SHANK2-AS1 (SHANK2 antisense RNA 1)
- CDH10 (cadherin 10)
- CDH9 (cadherin 9)
- PMCHL1 (pro-melanin concentrating hormone like 1 (pseudogene))
- SHANK2 (SH3 and multiple ankyrin repeat domains 2)

Low copy number (10):
- LRRN1 (leucine rich repeat neuronal 1)
- SUMF1 (sulfatase modifying factor 1)
- NCKAP5 (NCK associated protein 5)
- PARD3 (par-3 family cell polarity regulator)
- DIAPH2 (diaphanous related formin 2)
- LOC391322 (D-dopachrome tautomerase-like)
- GSTTP2 (glutathione S-transferase theta pseudogene 2)
- GSTT1 (glutathione S-transferase theta 1)
- HCG4B (HLA complex group 4B)
- CES1P1 (carboxylesterase 1 pseudogene 1)

Set: BHY
Oral squamous cell carcinoma cell line. (BRENDA Tissue and Enzyme Source Ontology, BTO_0004588)
